# regulation of response to DNA damage stimulus

Organism: Homo sapiens
Source: miEAA, miRPathDB GO Biological process mature

microRNAs (48):
hsa-let-7a-2-3p, hsa-let-7g-3p, hsa-miR-100-5p, hsa-miR-106a-5p, hsa-miR-106b-5p, hsa-miR-125b-5p, hsa-miR-126-3p, hsa-miR-133a-5p, hsa-miR-133b, hsa-miR-135a-5p, hsa-miR-138-5p, hsa-miR-149-5p, hsa-miR-15a-5p, hsa-miR-15b-5p, hsa-miR-16-5p, hsa-miR-17-5p, hsa-miR-181a-5p, hsa-miR-181b-5p, hsa-miR-184, hsa-miR-186-5p, hsa-miR-18a-5p, hsa-miR-192-5p, hsa-miR-193b-3p, hsa-miR-20a-5p, hsa-miR-21-5p,
hsa-miR-215-5p, hsa-miR-218-5p, hsa-miR-221-3p, hsa-miR-223-3p, hsa-miR-26a-5p, hsa-miR-29a-3p, hsa-miR-30b-5p, hsa-miR-30c-5p, hsa-miR-339-3p, hsa-miR-33b-5p, hsa-miR-34a-3p, hsa-miR-34a-5p, hsa-miR-376c-3p, hsa-miR-4488, hsa-miR-451a, hsa-miR-4697-5p, hsa-miR-497-5p, hsa-miR-517a-3p, hsa-miR-517b-3p, hsa-miR-517c-3p, hsa-miR-548at-5p, hsa-miR-615-3p, hsa-miR-708-5p
